MP:0008479 decreased spleen white pulp amount
Mus musculus, Enrichr library MGI Mammalian Phenotype 2017

Set type: genes associated with a phenotype

Genes (26):
Il2rg, Prkdc, Zfpm1, Jak2, Ahr, Relb, Rrm2b, Gata1, Abcc10, Tnfsf11, Tgfbr3, Lta, Ltbr, Rag2, Nkx2-3, Twsg1, Dcc, Vhl, Xrcc6, Dkc1, Bcl2, Myb, Stk4, Recql4, Ltb,
Lyn
